Gene list: Zechi Ceide syndrome
Species: Homo sapiens
Database: Enrichr library Rare Diseases AutoRIF Gene Lists
Set type: genes associated with a disease
Resource: https://amp.pharm.mssm.edu/geneshot/

Genes (29):
- CACNA2D2 (calcium voltage-gated channel auxiliary subunit alpha2delta 2)
- CISH (cytokine inducible SH2 containing protein)
- COL2A1 (collagen type II alpha 1 chain)
- DOCK3 (dedicator of cytokinesis 3)
- EDN1 (endothelin 1)
- EDN3 (endothelin 3)
- EDNRA (endothelin receptor type A)
- EFNB1 (ephrin B1)
- EFTUD2 (elongation factor Tu GTP binding domain containing 2)
- EIF4A3 (eukaryotic translation initiation factor 4A3)
- F2 (coagulation factor II, thrombin)
- FERD3L (Fer3 like bHLH transcription factor)
- FURIN (furin, paired basic amino acid cleaving enzyme)
- GNAI3 (G protein subunit alpha i3)
- HP (haptoglobin)
- HYDIN2 (HYDIN axonemal central pair apparatus protein 2 (pseudogene))
- MAPKAPK3 (MAPK activated protein kinase 3)
- PLCB4 (phospholipase C beta 4)
- PRPS1L1 (phosphoribosyl pyrophosphate synthetase 1 like 1)
- PTCH1 (patched 1)
- RBM8A (RNA binding motif protein 8A)
- SF3B4 (splicing factor 3b subunit 4)
- SLC26A2 (solute carrier family 26 member 2)
- SNRPB (small nuclear ribonucleoprotein polypeptides B and B1)
- SNX13 (sorting nexin 13)
- TCOF1 (treacle ribosome biogenesis factor 1)
- TWIST1 (twist family bHLH transcription factor 1)
- TXNL4A (thioredoxin like 4A)
- UPF3B (UPF3B regulator of nonsense mediated mRNA decay)
